Organism: Saccharomyces cerevisiae S288C
Source: Saccharomyces Genome Database phenotype annotations

Genes whose perturbation gives this phenotype (2):
- CDC4 (SCF ubiquitin ligase complex subunit CDC4): conditional, classical genetics, elevated temperature (37°C), stabilization of Rcn1p, after Ca2+ addition when it is normally degraded PMID:17954914
- PRE1 (proteasome core particle subunit beta 4): conditional, classical genetics, elevated temperature (37°C), stabilization of Rcn1p, after Ca2+ addition, when it is normally degraded PMID:17954914

Phenotype: protein/peptide accumulation: increased (calcium(2+))
Parent terms: is a protein/peptide accumulation: increased
